# cerebral cortex cell migration (GO:0021795)

Organism: Mus musculus
Source: miEAA, GO Annotations indirect mature

microRNAs (40):
mmu-miR-10a-5p mmu-miR-10b-5p mmu-miR-1192 mmu-miR-1195 mmu-miR-124-3p mmu-miR-129-5p mmu-miR-133a-3p mmu-miR-150-5p mmu-miR-155-5p mmu-miR-183-5p mmu-miR-185-5p mmu-miR-1943-5p mmu-miR-19a-3p mmu-miR-26a-5p mmu-miR-3065-5p mmu-miR-3082-5p mmu-miR-3088-3p mmu-miR-3089-5p mmu-miR-30a-5p mmu-miR-30c-5p mmu-miR-30e-5p mmu-miR-31-5p mmu-miR-339-5p mmu-miR-3473a mmu-miR-409-3p
mmu-miR-425-5p mmu-miR-431-5p mmu-miR-433-3p mmu-miR-494-3p mmu-miR-495-3p mmu-miR-5101 mmu-miR-5110 mmu-miR-5127 mmu-miR-665-3p mmu-miR-669e-5p mmu-miR-706 mmu-miR-758-3p mmu-miR-804 mmu-miR-882 mmu-miR-9-5p
